Organism: Homo sapiens
Source: miEAA, GO Annotations indirect mature

microRNAs (106):
hsa-miR-6799-5p, hsa-miR-4306, hsa-miR-4644, hsa-miR-1915-5p, hsa-miR-30c-5p, hsa-miR-34a-5p, hsa-miR-548ad-3p, hsa-miR-30c-1-3p, hsa-miR-9500, hsa-miR-615-3p, hsa-miR-6883-5p, hsa-miR-654-3p, hsa-miR-6779-5p, hsa-miR-181b-5p, hsa-miR-5011-5p, hsa-miR-195-5p, hsa-miR-1277-5p, hsa-miR-486-3p, hsa-miR-211-3p, hsa-miR-1305, hsa-miR-6772-3p, hsa-miR-25-3p, hsa-miR-196a-3p, hsa-miR-4268, hsa-miR-92a-3p,
hsa-miR-3934-5p, hsa-miR-6754-5p, hsa-miR-582-5p, hsa-miR-15b-5p, hsa-miR-1285-3p, hsa-miR-4325, hsa-miR-149-3p, hsa-miR-4518, hsa-miR-1266-5p, hsa-miR-4441, hsa-miR-4747-5p, hsa-miR-363-3p, hsa-miR-4270, hsa-miR-324-3p, hsa-miR-7106-5p, hsa-miR-26a-5p, hsa-miR-367-3p, hsa-miR-335-5p, hsa-miR-652-3p, hsa-miR-3202, hsa-miR-181d-5p, hsa-miR-15a-5p, hsa-miR-6885-5p, hsa-miR-612, hsa-miR-181a-5p,
hsa-miR-369-3p, hsa-miR-6780a-5p, hsa-miR-3689a-3p, hsa-miR-5694, hsa-miR-7515, hsa-miR-218-5p, hsa-miR-1273h-5p, hsa-miR-6856-3p, hsa-miR-6081, hsa-miR-5189-5p, hsa-miR-4796-5p, hsa-miR-32-5p, hsa-miR-7-5p, hsa-miR-30c-2-3p, hsa-miR-16-5p, hsa-miR-661, hsa-miR-3689b-3p, hsa-miR-181c-5p, hsa-miR-101-3p, hsa-miR-483-5p, hsa-miR-4745-3p, hsa-miR-939-3p, hsa-miR-4448, hsa-miR-4728-5p, hsa-miR-92b-3p,
hsa-miR-130b-3p, hsa-miR-6731-5p, hsa-miR-6788-5p, hsa-miR-328-5p, hsa-miR-6760-5p, hsa-miR-374b-5p, hsa-miR-26b-5p, hsa-miR-30b-3p, hsa-miR-6785-5p, hsa-miR-3187-5p, hsa-miR-8085, hsa-miR-1322, hsa-miR-5692b, hsa-miR-147b-3p, hsa-miR-5692c, hsa-miR-129-5p, hsa-miR-410-3p, hsa-miR-6860, hsa-miR-484, hsa-miR-766-5p, hsa-miR-374a-5p, hsa-miR-887-5p, hsa-miR-6807-5p, hsa-miR-26a-1-3p, hsa-miR-3924,
hsa-miR-3689c, hsa-miR-185-5p, hsa-miR-5196-5p, hsa-miR-1538, hsa-miR-190a-3p, hsa-miR-4468

microRNA set: negative regulation of filopodium assembly (GO:0051490)
